Set: PMC9845366-41598 2022 26976 MOESM22 ESM.xlsx-unique Up Torp ad-Unnamed 2
Species: Homo sapiens
Database: Enrichr library Rummagene signatures
Study: PMC9845366
Set type: gene sets mined from supplementary tables of open-access papers
Resource: https://rummagene.com/

Labelled up (99):
- ACOT12 (acyl-CoA thioesterase 12)
- AIFM2 (AIF family member 2, ferroptosis suppressor)
- AK1 (adenylate kinase 1)
- AK9 (adenylate kinase 9)
- AKR7A2 (aldo-keto reductase family 7 member A2)
- AKR7A3 (aldo-keto reductase family 7 member A3)
- AKR7L (aldo-keto reductase family 7 like (gene/pseudogene))
- AP1B1 (adaptor related protein complex 1 subunit beta 1)
- AURKB (aurora kinase B)
- BRI3BP (BRI3 binding protein)
- CALU (calumenin)
- CCN6 (cellular communication network factor 6)
- CCNT2 (cyclin T2)
- CDC42EP2 (CDC42 effector protein 2)
- CDKN1A (cyclin dependent kinase inhibitor 1A)
- CENPA (centromere protein A)
- CENPH (centromere protein H)
- CENPK (centromere protein K)
- CENPN (centromere protein N)
- CFAP92 (cilia and flagella associated protein 92 (putative))
- CHRNA1 (cholinergic receptor nicotinic alpha 1 subunit)
- CILP (cartilage intermediate layer protein)
- CKS1B (CDC28 protein kinase regulatory subunit 1B)
- CMBL (carboxymethylenebutenolidase homolog)
- COQ6 (coenzyme Q6, monooxygenase)
- CTNNBIP1 (catenin beta interacting protein 1)
- CYBRD1 (cytochrome b reductase 1)
- DBT (dihydrolipoamide branched chain transacylase E2)
- DCTD (dCMP deaminase)
- DEPTOR (DEP domain containing MTOR interacting protein)
- DHX29 (DExH-box helicase 29)
- DTHD1 (death domain containing 1)
- ECT2 (epithelial cell transforming 2)
- EHBP1L1 (EH domain binding protein 1 like 1)
- EIF4A3 (eukaryotic translation initiation factor 4A3)
- ELOC (elongin C)
- ENDOU (endonuclease, poly(U) specific)
- ENKD1 (enkurin domain containing 1)
- FKBP5 (FKBP prolyl isomerase 5)
- GINS2 (GINS complex subunit 2)
- GLT8D2 (glycosyltransferase 8 domain containing 2)
- GRPEL2 (GrpE like 2, mitochondrial)
- HINT2 (histidine triad nucleotide binding protein 2)
- KAZALD1 (Kazal type serine peptidase inhibitor domain 1)
- KIAA1143 (KIAA1143)
- KIF17 (kinesin family member 17)
- LEAP2 (liver enriched antimicrobial peptide 2)
- LIN37 (lin-37 DREAM MuvB core complex component)
- LSM6 (LSM6 homolog, U6 small nuclear RNA and mRNA degradation associated)
- MAD2L1 (mitotic arrest deficient 2 like 1)
- MAIP1 (matrix AAA peptidase interacting protein 1)
- MAMDC4 (MAM domain containing 4)
- MIF (macrophage migration inhibitory factor)
- MLLT11 (MLLT11 transcription factor 7 cofactor)
- MRPL24 (mitochondrial ribosomal protein L24)
- MRPS18B (mitochondrial ribosomal protein S18B)
- MVD (mevalonate diphosphate decarboxylase)
- MVK (mevalonate kinase)
- MYBL2 (MYB proto-oncogene like 2)
- MYBPC1 (myosin binding protein C1)
- NCAPD2 (non-SMC condensin I complex subunit D2)
- NCAPG2 (non-SMC condensin II complex subunit G2)
- NDC80 (NDC80 kinetochore complex component)
- PARVB (parvin beta)
- PCNA (proliferating cell nuclear antigen)
- PDP1 (pyruvate dehydrogenase phosphatase catalytic subunit 1)
- PGD (phosphogluconate dehydrogenase)
- PGLS (6-phosphogluconolactonase)
- PIGS (phosphatidylinositol glycan anchor biosynthesis class S)
- PIK3C3 (phosphatidylinositol 3-kinase catalytic subunit type 3)
- PLPP5 (phospholipid phosphatase 5)
- POC1A (POC1 centriolar protein A)
- POLR1D (RNA polymerase I and III subunit D)
- PREX2 (phosphatidylinositol-3,4,5-trisphosphate dependent Rac exchange factor 2)
- PSAP (prosaposin)
- PSMC3IP (PSMC3 interacting protein)
- PTEN (phosphatase and tensin homolog)
- PTN (pleiotrophin)
- PTPN20 (protein tyrosine phosphatase non-receptor type 20)
- RAD51B (RAD51 paralog B)
- SEMA3D (semaphorin 3D)
- SEPTIN10 (septin 10)
- SLC30A2 (solute carrier family 30 member 2)
- SMC4 (structural maintenance of chromosomes 4)
- SPINK4 (serine peptidase inhibitor Kazal type 4)
- STAR (steroidogenic acute regulatory protein)
- SURF1 (SURF1 cytochrome c oxidase assembly factor)
- TK1 (thymidine kinase 1)
- TMEM135 (transmembrane protein 135)
- TRAPPC4 (trafficking protein particle complex subunit 4)
- TRAPPC5 (trafficking protein particle complex subunit 5)
- TYMS (thymidylate synthetase)
- UBE2T (ubiquitin conjugating enzyme E2 T)
- UFC1 (ubiquitin-fold modifier conjugating enzyme 1)
- UPP1 (uridine phosphorylase 1)
- YIF1A (Yip1 interacting factor homolog A, membrane trafficking protein)
- ZNF532 (zinc finger protein 532)
- ZNF618 (zinc finger protein 618)
- ZNF821 (zinc finger protein 821)
